Organism: Homo sapiens
Source: Enrichr library DisGeNET
Set type: genes associated with a disease
Resource: https://www.disgenet.org

Genes (13):
- PTH1R (parathyroid hormone 1 receptor)
- CEP120 (centrosomal protein 120)
- KRT17 (keratin 17)
- MKS1 (MKS transition zone complex subunit 1)
- EVC (EvC ciliary complex subunit 1)
- ZMPSTE24 (zinc metallopeptidase STE24)
- AMER1 (APC membrane recruitment protein 1)
- FGFR2 (fibroblast growth factor receptor 2)
- BCL11B (BCL11 transcription factor B)
- EVC2 (EvC ciliary complex subunit 2)
- DSP (desmoplakin)
- GLI3 (GLI family zinc finger 3)
- LMNA (lamin A/C)

Gene list: Natal Teeth
